Disease: Nose Neoplasms
Species: Homo sapiens
Database: Rat Genome Database disease ontology annotations
Description: Tumors or cancer of the NOSE.
Identifier: DOID:9007971
Synonyms: cancer of nose; Cancer of the Nose; Nasal Cancer; Nasal Cancers; Nasal Neoplasm; Nasal Neoplasms
Parent terms: is a nose disease; is a Skull Neoplasms; is a Respiratory Tract Neoplasms; is a Otorhinolaryngologic Neoplasms
Child terms with annotated genes: Paranasal Sinus Neoplasms (18); Sinonasal Neoplasms (15)
Evidence codes: EXP inferred from experiment; ISO sequence orthology

Genes annotated directly (2):
- DMBT1 (deleted in malignant brain tumors 1): ISO PMID:12419858
- MMP2 (matrix metallopeptidase 2): EXP from CTD PMID:16178123

Further genes annotated to more specific terms (18):
- ANXA1 (annexin A1)
- PRDM1 (PR/SET domain 1)
- STAT3 (signal transducer and activator of transcription 3)
- GPX3 (glutathione peroxidase 3)
- JAK3 (Janus kinase 3)
- CD274 (CD274 molecule)
- FAS (Fas cell surface death receptor)
- CDKN1A (cyclin dependent kinase inhibitor 1A)
- TP53 (tumor protein p53)
- ABCB1 (ATP binding cassette subfamily B member 1)
- SMARCB1 (SWI/SNF related BAF chromatin remodeling complex subunit B1)
- ANXA2 (annexin A2)
- MAML3 (mastermind like transcriptional coactivator 3)
- CLU (clusterin)
- CFLAR (CASP8 and FADD like apoptosis regulator)
- STAT5B (signal transducer and activator of transcription 5B)
- PAX3 (paired box 3)
- SOX2 (SRY-box transcription factor 2)
